Organism: Homo sapiens
Source: Enrichr library Rummagene signatures
Set type: gene sets mined from supplementary tables of open-access papers
Resource: https://rummagene.com/

Labelled up (404):
A2M, ABCC3, ABL1, ABLIM3, ACD, ACTB, ACTN1, ADM, ADRB2, AEBP2, AFF1, AGPAT1, AKT1, AKTIP, ALB, ALG3, ANP32A, ANP32CP, ANXA1, ANXA2, ANXA2P2, ANXA7, AOX1, AP1M2, AP2A1,
APLNR, APLP1, APOE, APP, ARF6, ARHGEF12, ARL6IP5, ARRB2, ATN1, ATP5F1B, ATP5IF1, ATP5MC1, ATP6V0D1, BCL2, BCL6, BGN, BHLHE40, BMP2, BRCA1, BTLA, C3, CAPN2, CATSPERT, CAV1, CBL,
CBS, CBX5, CCDC85B, CCHCR1, CCK, CCL20, CCN2, CCND3, CCNK, CD4, CD44, CD59, CDC45, CDK2AP2, CDK4, CDK5RAP3, CDKN1A, CDS2, CEBPA, CEBPB, CEBPD, CENPA, CHAF1A, CHGB, CNR1,
COL16A1, COL2A1, COL8A2, COMT, COPB2, COPS6, CPNE2, CRHBP, CRHR2, CRMP1, CSF1R, CSNK2A1, CSNK2A3, CTBP1, CTCF, CTNNB1, CTTNBP2NL, CWC27, CX3CR1, CXCL1, CXCL2, CXCL3, CXCR4, CYFIP1, CYP2D6,
CYP2D7, CYTH1, DAG1, DDA1, DDB1, DKK1, DOLPP1, DVL2, DYNLL1, E2F6, EBF1, EDN1, EGFR, EGR1, EHHADH, EIF3A, ELF1, ELK4, EMD, EP300, ERCC2, ESR1, ETS1, EXOC8, EXT2,
FAM107A, FAM171A1, FBXO5, FCRL3, FCRL5, FDFT1, FECH, FGF1, FGF2, FGF23, FGFR1, FGR, FKBP1A, FKBP1C, FLNA, FMOD, FOS, FOSL2, FOXA1, FTH1, FYN, GADD45A, GAPDH, GAST, GDNF,
GFAP, GJA1, GLA, GLI2, GMNN, GNA12, GNAS, GOPC, GPX1, GRM5, GZF1, HADHA, HADHB, HBB, HBD, HDAC3, HDAC5, HIF1A, HLA-DRA, HMGN3, HMOX1, HNF4A, HOMER3, HSF1, HSP90AA1,
HSP90AA4P, HSPB1, HSPG2, ID1, ID2, IGF1, IGF1R, IGSF21, IL13, IL1B, ILK, INHBA, INPP5D, INTS10, IRAK1, IRF1, IRF9, IRS2, ITGAM, ITGB2, ITGB4, ITPKB, JAK1, JAK2, JUN,
JUNB, JUND, KDM1A, KRTAP4-11, KRTAP4-12, KRTAP4-6, KRTAP4-7, LAPTM5, LDHA, LPL, LTBP1, MAD1L1, MAFF, MAFG, MAFK, MAN2A2, MAOB, MAP2K1, MAP2K5, MAPK11, MAPK12, MAPK3, MARK4, MAX, MED23,
MED26, MED6, MEPCE, METAP2, MGST1, MMP7, MMP9, MRPL24, MRTO4, MTA1, MTHFD2, NCOA1, NCOR2, NDN, NFASC, NFATC2, NFE2L2, NFKBIA, NFYA, NHERF1, NIF3L1, NOC4L, NOS1, NOTCH1, NPL,
ODC1, OPRM1, PABPC1, PABPC3, PAX5, PBX3, PEA15, PFKP, PI4KA, PKN1, PLA2G4A, PLCD3, PLK1, PLSCR1, POLD2, PPP1CA, PPP1CC, PPP2CA, PPP2R5D, PRKACA, PRKCA, PSAP, PSMC5, PTEN, PTK2B,
PTPN12, PTPRE, RABAC1, RAD21, RB1, RBM28, RECQL5, REL, RELA, REST, RFX5, RGS20, RPLP0, RPLP0P6, RPP14, RPS25, RPS6KA1, RTN4, RXRA, RYK, S100A10, SDC2, SDC4, SDCBP, SELL,
SELP, SERPINA3, SETDB1, SH3GL3, SHC1, SIAH2, SIN3A, SIRT6, SKI, SKIL, SMAD1, SMAD2, SMAD3, SMAD7, SMAD9, SMARCA2, SMARCB1, SMARCD1, SNIP1, SORT1, SOX9, SP1, SPACDR, SPARC, SPI1,
SPP1, SPTAN1, SPTBN2, SRF, SS18L1, STAT1, STAT3, STAT5A, STAT6, STK3, STOM, STX1A, SUMO1, SUZ12, SYK, SYN1, SYNCRIP, TAF1, TAF1L, TAL1, TBP, TCF12, TCF4, TERF1, TEX11,
TGFB1, TGFBR1, TGIF1, THAP1, TIMP1, TLE1, TLR3, TLR4, TMSB4X, TNFRSF1A, TNNT1, TP53, TRAF6, TREM2, TRIM25, TRIM28, TRIP6, TSC22D3, TUBGCP4, TYK2, TYRO3, TYROBP, UBA52, UBB, UBC,
UBE2D3, UBE2I, UCHL5, UCN, UPP1, USF2, USP13, USP8, UTP14A, UTP14C, VCAN, VCL, VCP, VEGFA, VHL, VIM, VPS4A, WBP11, WNT10B, XRCC6, YES1, YWHAG, YY1, ZBTB7A, ZEB1,
ZFP36, ZFP36L1, ZNF217, ZW10

Gene list: PMC5974201-Data Sheet 1.XLS-Young Vs Ageing Up-Node1
Study: PMC5974201
